Organism: Homo sapiens
Source: ChIP-Atlas target genes
Method: ChIP-seq peaks within 1 kb of the transcription start site, averaged over public experiments; at most 1,000 genes are listed

Genes ranked by mean peak score (1000):
MTRNR2L2, NPAS4, MTRNR2L8, XKR7, IQSEC3, KANSL1L, EEF1A1, HTR5A, STAT3, ELF3, L1CAM, CELSR3, GLRA1, CPLX2, RAB37, BNIP1, BARHL1, RNF183, IL7, VNN3P, EPHA10, SST, PCNA, MAPK8IP2, C4B_2,
C4B, CHGB, SNAP25, LHFPL5, SMS, C3, LOC110384692, C4A, HMGN2, CLDN14, RANBP3, CCL20, CFB, UNC80, SLC45A4, STMN3, PTPRN, NTSR2, HPCA, IRF9, VGF, CCDC92B, RGPD2, RGPD1, NPPB,
NDUFAF5, ESF1, SLC39A3, CDK5RAP1, SF3B6, FAM228B, KDM3A, CYB5R4, SCRT1, TMEM242, WRAP53, TP53, SLC7A6OS, PRMT7, SRRM3, CCDC107, MAML2, LOC112694756, TMEM181, DNAJC6, IPO4, PEX3, ADAT2, PRMT5, GRM1,
STX16, SNRPB2, TANK, GTF3C3, WDR74, ZNF460, GK, BMF, ANK1, NEURL2, CTSA, FGA, HES3, OGDHL, KANSL3, TATDN3, NSL1, MED23, NFKBIA, PDE1C, KATNA1, VWC2L, HIVEP2, INTS12, GSTCD,
CTNNB1, POLR2J3, SLC12A5, PSMD3, NFKB2, CCNL1, RPS7, VPS29, RAD9B, REL, SCFD1, CNPY3, MFF, PLEKHM3, NKIRAS1, MATN3, MTF2, MMP24, NME1-NME2, NME1, CWC25, LEMD3, MRPL44, LRRC59, DPY19L4,
HAL, SCGN, CHRNB2, WDR36, PTPRS, TUBGCP3, G6PC3, ETFBKMT, GJA10, CSTF1, AURKA, SVOP, MAD2L2, GCFC2, RBM28, SEC14L1, FUS, ZNF385C, CDIP1, PIK3R3, CDKN2D, SLBP, MTIF2, PDE4C, H4C12,
RBM45, LAMP1, NOL7, DTD2, CHRM4, PIGV, ABCC6, LRG1, WTAP, SOD2, AARS2, UBE2Q1, NUF2, MOB4, EVI5, PMAIP1, TINF2, ZNF787, TACO1, H4C11, DDX1, GDAP1L1, TNFAIP1, IFT20, UTP3,
TIGD1, PSMF1, EIF4E2, EXOC2, NRL, CRLS1, NOLC1, HEATR5A, NOC3L, TCFL5, FAN1, RABGGTA, HBQ1, NHLRC1, DCP1A, HILPDA, ODC1, PIM1, SAR1B, APOB, USPL1, TNFAIP3, HMGB1, CX3CL1, DCAF10,
CLVS1, SMG1, CPPED1, MYOD1, CRH, RNF43, MDP1, SREBF2, POLR1H, HAAO, TMEM186, PMM2, STX18, ZNF473, VRK3, SULT1A4, SULT1A3, COX16, BMS1, AIP, PMVK, SMARCD2, LARS2, ZNF23, MARCHF4,
ATIC, KIF16B, PMS2, AIMP2, CRB1, COPS7B, POLDIP3, ZNFX1, ESYT3, DDX19A, NRSN1, FASTKD2, CCNC, WASHC2C, MDC1, TMEM230, ZBTB45, YARS1, S100PBP, DRG2, TMA16, TM9SF1, SIRT4, PDHB, TMEM208,
RRM2, MAN2C1, FBXL9P, GRM2, STAT1, H4C15, H4C14, GINS1, MRPS18C, HELQ, NR1D2, MITD1, ZNF337, NET1, MIA2, HSPE1-MOB4, HSPE1, HSPD1, HDAC2, CHGA, TRIB1, MNAT1, IKZF3, PAQR4, RAD50,
PTK6, E2F6, DHRS2, RPL38, H2BC17, H2AC17, RPL29, RAD51B, KDM1A, COMMD2, POLR3E, KCNK12, RANBP2, DCAF11, TERF1, PGBD5, NSUN5, CDCA4, ARSB, ARL6IP1, SCAND1, HEXB, H4C3, ZCCHC7, RPL27,
METTL21A, TTI2, LENG9, HECTD1, NDUFAF1, LDAH, CMTR2, ZC3H6, GDAP1, COPS8, BRMS1L, SURF6, PPIG, SCAMP5, SLC44A1, MAPKAPK5, HEXIM1, CCDC88A, TBC1D19, RMND5A, H3-3B, ACSL3, KCTD5, OSBPL6, METTL9,
STK25, USP30, TRMT2A, RPL5, RANBP1, ALG10, ZGPAT, RPL31, EBAG9, DAGLB, ARFRP1, SF3A3, GPR6, ATXN2L, NPDC1, CXCR5, PALB2, OPA1, DCTN5, PRDX1, EIF2D, TDP2, RBSN, ACOT13, ABCA3,
UBE2B, CDKL3, VAMP5, RNF130, POLR2C, NCF2, IL15RA, CUL9, AATF, GRAMD1A, RWDD1, RFC1, PIKFYVE, PET117, MARCHF7, KAT14, C10orf88, ALKBH2, NT5C, IARS1, TSEN15, TAF3, SNRPB, H2BC4, H2AC6,
IFT56, LTV1, ICAM1, EPM2A, DHDDS, ARID5B, BOD1L1, AAR2, SNX5, SLC25A36, SLC25A21, S100A8, PARL, MGME1, ZNF165, RBBP5, YIF1A, MRPL58, ISOC1, NOL10, ASNSD1, ASDURF, LDHA, FRG1, FANCL,
EXOSC6, NUP153, NSFL1C, IRF8, XKR9, PRADC1, LACTB2, DUS2, DDX28, CCT7, ASXL1, TTC17, NOP14, MCM3, GRK4, GCLC, FRA10AC1, CCAR2, NFIA, MRPL53, KRR1, GOSR1, SMG8, RPL23, ANKRD36C,
TOP3B, SCG3, RB1, PGRMC2, KNL1, RPS3A, MAGOHB, ANKRD36, MST1, XRN2, LRIF1, IFT38, ZNF451, SPATC1L, RUNX1, MRPL3, SLC20A1, NME6, INO80C, FASTKD1, EZH2, VTA1, SRP54, SF3A2, SELENOP,
RPL37A, RHBDD1, PLEKHJ1, NMBR, IRS1, SYP, SRSF7, SNX17, MARCHF8, HP, FGL1, EIF2B4, MBTPS2, GTF2H2C, FGD4, ANAPC11, ALYREF, TMEM169, RPS15A, RPS15, PECR, NUP107, LAMTOR5, HPCAL1, COMMD1,
CCT4, ARL5A, SMARCAL1, MRM3, GLOD4, ZNF292, TVP23B, TOX4, TBC1D13, RAB2B, MEMO1, FOXJ3, EFNA1, CA5A, ZSCAN12, POLE4, NOL11, NCOA3, KDM8, PSMD14, HEMK2, HEXA, PSMA1, ABT1, TUBA1B,
IDH3B, DDX18, ZNF878, SPRYD4, RBMS1, NOB1, MFAP3, FAM114A2, C19orf53, TMEM101, SERPINA11, TJAP1, NDUFA12, GTF2H2, VPS25, SLC30A6, PINK1, CLK1, AGPS, SNF8, RRP1B, RRN3, NPRL2, KAT5, HSF2BP,
CYB561D2, TTC5, GTF2H2C_2, DUT, CALM2, KCNH4, TRPC4AP, TRIP4, RALGAPA1, PLAGL1, NR1H3, GPR158, DIMT1, ACP2, NCBP3, DHRS4, ASGR2, SPAG16, HNMT, TOR1AIP1, TOMM34, LRRC37A3, DEF6, RABGGTB, PPARGC1A,
MRPS31, MRPL40, HIRA, CEP295, SOS1, PLAG1, PAFAH2, MAT2A, JAML, CYP20A1, CHCHD7, UQCC6, MKI67, FTCDNL1, COPS7A, WDR11, TEFM, NGDN, FAM53C, COQ9, CIAPIN1, CDC25C, HAPSTR1, HELLS, GALK2,
FITM2, ZNF391, TOB2, NDUFS3, MRPL21, KPNB1, KBTBD4, IGHMBP2, EIF2B3, BIRC6, MYLIP, ANKEF1, ZNF219, ZC3H7A, PYURF, PIGY, NOP9, HERC3, H4C4, DHRS1, SLC16A3, NOC4L, MRPS23, GRIA2, DDX51,
ANGPTL8, TRIM44, SLC7A6, RPTOR, ATF3, ZNF425, ZNF398, LSM5, DHX8, CPE, UBR2, SEC62, RUNDC3A, RSL1D1, RPL34, MRPL45, INTS5, GMCL1, FAM177A1, AP3S2, NDUFB7, IST1, UGT2B10, TRMU, FASTKD4,
RNASEH1, PSMG4, NUS1, MTHFD2L, MRPL27, EME1, EIF1AD, DOCK10, BANF1, TUFM, SH2B1, PKP4, MRPS18B, FAM133B, TXNDC15, PPP4R3B, PPIP5K2, GIN1, EIF5A2, EIF3G, CBFA2T2, VRK2, UCHL5, SLC25A10, SF3B5,
SEC23A, RO60, TOMM5, PUS10, PEX13, NMNAT1, LZIC, IMP4, EIF4A3, DR1, VMA22, ACTR3, A2M, TF, SUPT7L, SLC4A1AP, RPL6, PREPL, PELI1, NAMPT, METTL3, KLHL20, CAMKMT, AURKAIP1, ZNF721,
TXNIP, TOMM22, TNFRSF13B, THNSL1, SLC38A1, PSMD9, PIGG, HPD, DNMT3A, C2CD5, BZW2, ATP5F1E, ANKMY2, TOR1A, SPIDR, MC1R, MANBAL, LTBR, GEMIN2, EFTUD2, DDX46, DNAAF19, BIRC3, UGT2A3, RPS6,
PYGB, MTERF1, UQCC1, SLX1B, SLX1A, RTEL1, LONP1, LARP1, CATSPERD, BOLA2B, BOLA2, ASPH, ACIN1, ACAD9, WFDC3, RMND1, PBLD, MRPL4, HNRNPH3, ERCC5, DNTTIP1, DCPH1, ANKRD46, TIGD2, PTP4A2,
PMS1, ORMDL1, NBPF1, HNRNPD, EAPP, DHRS4L2, STAG1, SRSF6, SRP19, RPLP1, ESCO1, DSTYK, BOLA2-SMG1P6, ACYP2, ZNF791, ZNF490, TRIAP1, SIAH1, RMDN2, ADGRG3, ZMPSTE24, UBOX5, TMEM106B, RPL37, RAB5IF,
PIP4P1, FASTKD5, ZFR, ZC3H12D, TRMT61B, FAM149B1, ECD, CETN3, CENPA, WDR75, UCKL1, SNRPG, SMIM26, SLC25A13, FBXO48, APLF, HCK, DHX40, WASHC5, VPS52, USP14, TAF5, RPS18, NSMCE2, DYNLT2,
RNF187, NID1, NCOA5, NAGK, MRPL1, GOPC, ERMARD, ZNG1E, ZSCAN30, RPL10A, PPP6R1, PABPN1, MLH3, ERI1, CBS, C1RL, C14orf119, TTC32, STAU1, SPATA2, RBM12, PSMD12, MAPK14, ETV4, DHODH,
DDX27, CPNE1, RAB21, PBRM1, GNL3, BUD13, SPIB, PYCR1, PDE4A, DENND4A, CITED2, AKAP11, XRCC5, TTI1, SSBP1, RPRD1B, MRPS10, LEMD2, DCPS, ANKRD36B, ZKSCAN2, SRSF2, SAP18, RSPH3, MYH7B,
MTMR2, MFSD11, HDAC4, GSS, FBXL17, ZNF221, PNN, C4BPB, TSPAN10, SLC35A5, NPLOC4, NDUFS7, CCDC43, ATG3, ZSWIM1, RPP14, OXA1L, MMADHC, HTD2, H4C8, CYB5R2, PHF1, NHERF4, NAA20, MRPS35,
MRPS34, MIS18BP1, GTF2H3, G2E3, EME2, EIF2B1, WDR35, THOC1, RAF1, PNPT1, MLXIP, KIF18B, ITFG2, HUS1, HS3ST2, EIF3CL, EIF3C, CYBA, CCDC83, SDR39U1, RCOR3, PTCHD4, IP6K1, FAM227B, EDEM2,
E2F2, DTWD1, CFL2, ZNF564, ZNF3, ZCCHC3, TMEM41A, SRP68, RSRP1, MRPS17, METTL2A, CNTRL, C5, UBL7, TRMT6, SNRPE, SACM1L, NDUFAF4, MCM8, KLHL32, CRADD, ABCF1, ZNF843, UBXN6, SPNS1,
PPARD, PAX3, MCOLN1, C6orf89, ATP5MC3, SPHK2, SNX13, SNRPD1, RUVBL1, RPL18, OSBPL8, GNG4, ERCC1, EPOP, DNAJC10, CDIPT, ZSCAN16, TRIP11, TBL3, SLC30A5, NGEF, MRPL19, C18orf21, RPL15, DCLRE1C,
CCDC59, ZKSCAN8, TTPAL, SORT1, RPS3, RPIA, POLG, NKAP, HIRIP3, EEF2K, ASB6, ZNF76, RNF149, LONP2, FUT5, ABCC11, TRAPPC6B, TAF1D, NXF1, MMAA, LCLAT1, KIAA1958, HNRNPC, HNRNPA1L2, GLUL,
CLTC, HSDL2-AS1, BKGD, WSB1, RRP15, NUP62, NSG2, NDUFAB1, MRPL12, IL4I1, FIGNL1, CREBL2, ATF5, SEC22B, RGL2, DNTTIP2, ATRN, ZNF184, SMG9, PKIG, MRPS15, MLLT10, LUC7L2, CAAP1, RUSF1,
NUFIP2, NUDT15, AHCY, ADPGK, WDR33, PDSS2, NECAP1, CUL5, COPS2, ATF2, WHR1, SAYSD1, RPS20, PAXBP1, OLA1, FN1, FANCD2, DXO, DNAJC2, TRIM50, TOP1, THOC5, P4HA1, ETFDH, ELP3

Factor: NFKBIZ (NFKB inhibitor zeta)
